Organism: Canis lupus familiaris
Source: Gene Ontology annotations
Aspect: biological process
Evidence codes: IBA biological aspect of ancestor; IEA electronic annotation

Genes annotated directly (1):
- PDE4DIP (phosphodiesterase 4D interacting protein): involved in, IBA; IEA

Genes annotated directly: involved in, IEA (11):
- RAB33B (RAB33B, member RAS oncogene family)
- CAMSAP2 (calmodulin regulated spectrin associated protein family member 2)
- AKAP9 (A-kinase anchoring protein 9)
- USP6NL (USP6 N-terminal like)
- PDCD10 (programmed cell death 10)
- STX5 (syntaxin 5)
- CAMSAP3 (calmodulin regulated spectrin associated protein family member 3)
- STX18 (syntaxin 18)
- LOC475831 (myomegalin-like)
- ARMH3 (armadillo like helical domain containing 3)
- EHD3 (EH domain containing 3)

Further genes annotated to more specific terms (2):
- MAP2K1 (mitogen-activated protein kinase kinase 1)
- MAP2K2 (mitogen-activated protein kinase kinase 2)

GO term: regulation of Golgi organization
Any process that modulates the frequency, rate or extent of Golgi organization.
Identifier: GO:1903358
Synonyms: regulation of Golgi organisation
Parent terms: is a regulation of organelle organization
Regulates: regulates Golgi organization
Child terms with annotated genes: regulation of Golgi inheritance (2)
